Organism: Mus musculus
Source: Gene Ontology annotations
Aspect: biological process
Evidence codes: IEA electronic annotation; ISO sequence orthology

Genes annotated directly (1):
- Cd274 (CD274 antigen): involved in, IEA; ISO

GO term: positive regulation of activated CD8-positive, alpha-beta T cell apoptotic process
Any process that activates or increases the frequency, rate or extent of activated CD8-positive, alpha-beta T cell apoptotic process.
Identifier: GO:1905404
Synonyms: positive regulation of activated CD8-positive, alpha-beta T lymphocyte apoptotic process; positive regulation of activated CD8-positive, alpha-beta T-cell apoptotic process; positive regulation of activated CD8-positive, alpha-beta T-lymphocyte apoptotic process; up regulation of activated CD8-positive, alpha-beta T cell apoptotic process; up regulation of activated CD8-positive, alpha-beta T lymphocyte apoptotic process; up regulation of activated CD8-positive, alpha-beta T-cell apoptotic process
Parent terms: is a positive regulation of T cell apoptotic process; is a regulation of activated CD8-positive, alpha-beta T cell apoptotic process
Regulates: positively regulates activated CD8-positive, alpha-beta T cell apoptotic process
